Compound: CENICRIVIROC
Species: Homo sapiens
Database: Probes & Drugs

Targets (5):
- CCR7 (C-C motif chemokine receptor 7): biochemical pActivity 8.51
- CCR3 (C-C motif chemokine receptor 3): cellular pActivity 5.62
- CCR4 (C-C motif chemokine receptor 4): cellular pActivity 5.96
- CCR2 (C-C motif chemokine receptor 2): inhibitor; biochemical pActivity 8.23; cellular pActivity 8.23
- CCR5 (C-C motif chemokine receptor 5): modulator, antagonist; biochemical pActivity 8.52; cellular pActivity 9.7; drug target
